Pathway: Metabolism of vitamins and cofactors
Species: Rattus norvegicus
Database: Reactome, Enrichment Map gene sets
Identifier: R-RNO-196854.1
Note: members projected from human orthologs

Genes (168):
Hlcs, Tcn2, Bco2, Slc5a6, Akt1, Mthfd2, Mthfd2l, Mmaa, Gpc6, Slc25a51, Idh1, Lrp8, Rdh11, Slc25a32, Apom, Sdc3, Calm3, Slc19a2, Slc5a8, Mccc1, Abcc1, Gpc2, Hpdl, Nudt12, Pnlip,
Pdss2, Cd38, Coq8b, Stard7, Apoe, Lrp12, Gsto1, Sdc4, Flad1, Naxd, Lrp1, Slc23a1, Lrat, Nos3, Agrn, Tpk1, Mocs3, Coq5, Coq9, Nmnat3, Acacb, Apoc2, Pc, Aco1, Mmut,
Rbp2, Vkorc1, Mthfs, Coq4, Acp5, Clps, Thtpa, Nmnat1, Sdc1, Slc52a2, Pcca, Ttr, Akr1c1, Pank1, Gphn, Dcakd, Akr1b10, Gpc1, Slc2a3, Gch1, Pnpo, Mmachc, Apoa2, Gpihbp1, Nfs1,
Sdc2, Mmab, Aldh1l2, Prkg2, Aox1, Gpc3, Nadk2, Gpc4, Hsp90aa1, Slc2a1, Mmadhc, Slc25a42, Pts, Slc25a16, Lrp10, Gsto2, Pank3, Rfk-ps3, Cd320, Cyb5a, Nadk, Pdss1, Ttpa, Ubiad1, Pank2,
Vkorc1l1, Folr2, Mccc2, Pank4, Gpc5, Qprt, Slc46a1, Slc19a1, Enpp1, Slc19a3, Gchfr, Nmrk1, Mocs1, Lrp2, Coq6, Vnn1, Nnmt, Apoc3, Fpgs, Pccb, Coasy, Nadsyn1, Naprt, Coq2, Shmt2,
Mthfd1l, Coq7, Shmt1, Cubn, Dhfr, Acaca, Ppcs, Naxe, Pdzd11, Nampt, Mthfd1, Rnls, Coq3, Mocos, Fasn, Coq8a, Slc52a3, Bco1, Amn, Cblif, Aldh1l1, Nt5e, Aasdhppt, Spr, Akr1c2,
Slc22a13, Lpl, Bst1, Nmnat2, Apoa1, Plb1, Slc23a2, Ppcdc, Rbp4, Btd, Mtr, Ldlrap1, Apob, Rbp1, Cyb5r3, Pdxk, Mthfr, Apoa4
